SC-28673 (ATF1)
Homo sapiens, Harmonizome dataset NURSA Protein Complexes

Set type: protein complex
Association: protein-protein complex associations by identification of protein in complex recovered using IP-MS
Measurement: protein complex by immuno-precipitation followed by mass spectrometry

Genes (112):
IGFBP3 NUMA1 SERPINB13 RPS16 MDC1 LMNA GTF2I MYH9 DSP RFC4 DYNC1H1 XRCC5 SF3B1 HSPD1 HSPA6 SERPINB3 SCAF1 EEF1A2 CLTC TPR ACTC1 RPL27 NUP153 CSTA B3GLCT
SBSN RFC5 U2AF1 RAD50 CTNNAL1 NCAPH PRKDC HNRNPA1 ELAVL1 RPS8 SPTAN1 RPS3A DIABLO HSPA1B RPL23A ATF1 HSPA9 HRNR S100A8 PLOD3 PARP1 TOP2B MATR3 RPLP0 TUBB
H4C16 ELP1 TOP2A RPS23 ARHGEF2 RANBP2 YWHAE S100A9 ADAR ELOB H2BC10 CEBPB ARHGAP5 CKAP5 HSP90AB1 SAR1A CCAR2 HNRNPR EEF1G GCN1 HNRNPL SRP14 HNRNPK RPL29 H2AC8
RUVBL2 JUP A2M SEPTIN9 TUBA3E GAPDH HSPA5 PCBP2 TUBA1B HSPB1 DNM2 MAD1L1 HNRNPD DDX3X PPP2R3B DDX5 CNOT1 HSPA8 TARDBP RPL22 UGP2 RPS13 HNRNPU TUBB4B CHD4
RPL11 PRPF8 C4B ACTN4 VIM TCOF1 EEF1A1 NFKB1 TRIM21 ACTL6A COPZ1 HSP90AA1
